# RH30

Organism: Homo sapiens
Source: Harmonizome dataset CCLE Cell Line Gene Expression Profiles
Set type: cell line
Association: gene-cell line associations by differential expression of gene across cell lines
Measurement: gene expression by microarray

Human alveolar rhabdomyosarcoma cell line. (BRENDA Tissue and Enzyme Source Ontology, BTO_0005379)

High expression (701):
ACTC1, TNNT2, CDH15, HMCN2, TSPAN18, ROBO4, XIRP1, NXPH4, TNNI1, SKP2, CHRNB1, ENO3, GBF1, STAB2, AGAP2, DMPK, ZNF668, NCAM1, CHRND, DES, RAPSN, MARCHF9, SHMT2, PTPN21, ACTR1A,
RTN2, SF3A1, GJD4, NUMA1, PRM3, OS9, HDLBP, FZR1, FITM1, CAV3, AP2A1, MAP3K7CL, ZBTB39, GALK1, CAD, DYSF, JOSD2, PDLIM7, MYOD1, TEX261, SMYD5, SCN5A, XRCC3, PID1, TRIM32,
FADS3, POLN, TPX2, STAC3, CDK4, SLC30A3, PTK7, LINC01816, SCN4A, RUNX2, MYL1, NGFR, UGT3A1, PITX3, LOC400548, C10orf71, C19orf47, FGFR4, LOC643923, SOX8, ANKS6, FGF8, ARMCX5, C1QTNF2, NCKAP5L,
XRN1, ATP1A2, TSFM, GATM, POLR1G, RAB15, ADAM6, NAB2, ATP23, KLHL40, TMEM120B, EEF1AKMT3, CD5L, CTDSP2, CASP7, STK25, SYNDIG1, DCTN1, POLE3, ILKAP, PPME1, SELENON, GREP1, PTH1R, TXNRD2,
XTBD1, GPR3, PKM, PA2G4, CA3, CHRNA1, LINC00545, MYF5, NUP210L, TCF7L1, ARHGEF25, NKIRAS2, HUNK, PDZD4, CNOT3, IP6K3, TSPAN9, WBP11, SUV39H1, GGCX, PSRC1, ALPK3, CAMK2N2, MTMR3, SH3GLB1,
DRP2, MYOG, CACTIN, CACUL1, NCBP1, TFAP4, RASSF4, SCAF1, WSCD1, ABL1, MYO7A, CASKIN2, DTYMK, RBM10, SHD, TEX2, MBD6, PPP1R9B, USP39, LZTS2, MUSK, MARS1, DBN1, CPZ, H2AX,
GPR153, HSD17B3, CYP27B1, UBA1, SNRNP40, ERAL1, LRRC17, ZNF556, RARA, CAPN10, SEMA6B, CACNB1, PARD6G, ANAPC15, PFN1, GAA, KLC2, LOC100652931, IRAK1, CCT7, DCLRE1B, RIPPLY1, SAMD1, BRSK1, CDCA4,
H1-9P, GYS1, PRKRA, SRPK3, FTSJ1, CORO6, PKMYT1, LOC100130938, HEYL, AVIL, LOC284648, ASB5, PPP1R7, TGFBR1, UCP3, CDON, HROB, GLI1, UBE2L3, SBF1, EMC9, WDR5, EXOC7, CARM1, HDAC6,
MAST2, TNNT1, TUBA1B, GNG5, TTC7B, TSHZ3, ALKBH5, IMMT, MYL11, E2F1, NT5C3B, STXBP6, GAPDH, LLGL1, MAPKAPK2, PRR12, GLRX5, ANK1, TSPAN31, ARHGAP6, LINC00619, KLHL41, USP11, FLCN, SGCA,
SARDH, PRMT6, HIF1AN, KHSRP, ACLY, CUEDC2, DMBT1, NUP62, APMAP, NUP93, CSF1R, SMAP1, JUN, CYP26B1, FAM178B, FLII, ARMC7, TBC1D2B, METTL1, ADISSP, ADGRA1, PRUNE2, E2F4, ADORA1, HHAT,
PALM2AKAP2, SORCS1, LBX1, ELK1, FNDC5, LOC152225, SH3GL1, LRRC74A, N4BP3, JAM3, SORT1, ALDH1B1, PLXNA4, SNRPA, TMEM201, UBE2O, SF3A3, EIF4E2, DDB1, HECTD3, SCARF2, NCOR2, PIK3R2, ATP13A2, DNAJB5,
F13A1, SPINDOC, MEGF10, UCP2, SMIM11, RBM24, ZDHHC8, ASB1, RBM20, VASH2, SAC3D1, CLCN5, ELAC2, GID4, MAPK7, TBC1D10B, AKT1, SSRP1, HIPK1, NFYC, PRADC1, ZMAT5, COQ8B, SRP68, EFTUD2,
PEF1, SHF, INPPL1, SSBP3, NCAPD2, CPA5, MRPL38, TEX29, C2, PRKACA, SUPT6H, ARHGDIA, CDK16, DUSP13B, DRG2, WDR77, MEGF8, RELL1, SIX1, ZNF358, ECM1, GAS1, CLTCL1, ANKRD13B, PP12719,
RBM15B, EVI5L, FAM225A, SIX2, COX10, CCDC140, GFAP, ABHD8, L1CAM, GTF3C1, VGLL2, LOC90784, TEAD4, NELFB, SHISA2, SUFU, TMEM109, LMTK1, SH2D6, FOXM1, PIP4K2B, NUP188, TEAD2, SAE1, SHKBP1,
GTPBP1, PDLIM4, PHTF1, DLX4, FARSB, NABP2, MPP2, PSME3, ELMOD1, ABI3, ADAMTS5, GBX2, SLC41A1, KSR1, PSMB2, DUSP3, HTRA2, PPP2R5D, RAPGEF1, PGF, PIK3CD, FEM1A, MICAL2, CACNG8, NKX6-1,
ADAMTS16, TRBV25-1, LRRC10B, ASF1B, RAB11B, KCND3, POLA1, LMNB2, PTMS, LOC440981, RNF181, MAN1C1, NHERF2, LZTR1, AARSD1, TP53I13, SMCR8, OLFML2B, KLHL29, TUBB4B, IL32, PTPN14, ST8SIA2, GPS2, PDLIM3,
MYO18B, MSTN, CDC20, SYNPO2L, MARCHF3, THAP4, ELMOD3, LOC440028, PKNOX2, MAPK8IP1, MIDEAS, TLX3, LRP1, CCDC97, KREMEN2, FLG2, BRMS1, ASB16-AS1, LINC02078, MEST, ANAPC2, ICMT, IPO4, SGTA, OLFML3,
CTBP1-DT, PTBP2, SLC25A51, KCNU1, ZC3H18, PPP2R1A, C6orf15, CLN6, COL14A1, HJV, DRD2, ARHGEF9, TRIM45, GARIN2, DRG1, POLDIP3, EFS, RPL38, SMARCD3, SLF2, FOXRED2, RIMKLB, COPS9, CCDC8, NCOA1,
POLD1, LEFTY1, LMF1, FOLR1, GPR137, ARMH3, PTOV1, ANXA6, MLX, ALG12, IPO13, CARD14, PDK2, GALNT16, SERPINF1, BRD3, PIPOX, RPAP1, LOC100506844, STYXL2, RBM14, TECPR1, ENOX1, CSRP3, GNB1L,
CCDC63, DEPDC1, ALDH7A1, PKNOX1, CPN2, VAMP2, SLC19A4P, PPRC1, LOC100630918, TNC, CCNY, NCAPH, TRAF7, TSEN54, FADS1, CYRIA, WBP1L, CENPT, LOC100506388, OTUD3, ZBTB47, MAP1S, SF3A2, HNRNPUL1, TRARG1,
TBX1, LINC00550, MAZ, FKBP8, SPSB4, FRS3, XRCC4, PPM1G, SNTG1, RTN4RL2, BCKDK, PRPF4, LILRA3, CMTM1, ARAF, SF1, LOC91450, RAB5C, RBFOX1, THAP7, AMBRA1, MAMLD1, TTLL11, CDC25B, MTSS2,
RYR3, WBP2, EHD1, AHDC1, RAB11FIP5, KPNA6, SLC16A1, PCBP1, PIP4K2C, MOGS, ARHGEF40, ADGRA3, TFE3, DMRTA2, C1orf105, JSRP1, TULP1, PSMC4, MRPL53, BOK, TTN, AGBL5, UNC119, EVL, JUND,
CEMP1, DBH-AS1, SH3GL3, CIZ1, SIRT3, PEMT, CALR, RIC8A, ACOT7, SF3B5, LIMS2, DTX3, FGGY, ABCD1, NUP85, LAMTOR1, NEGR1, NUDT14, NCS1, ATP1A3, AKT1S1, TOP3A, AP1M1, CD82, DVL3,
TRIM28, TUBG1, SLC31A2, PCDH7, UGT2B4, EEF2K, PPM1F, TSC2, COASY, VEGFB, LOC100631378, PABPC5, MED12, TXLNA, MEX3D, PGBD5, MCHR1, GTF2E1, LIMK1, CHRD, FANCG, POLR1D, TLNRD1, FHOD1, MPST,
GNAI3, KANK2, ASCC2, TGIF2, EXTL2, NTN1, BAG6, NRM, PEX6, FAM217A, VAX2, CISD3, U2AF2, FURIN, UBALD1, RAI1, VGLL3, CD34, AFP, TPPP3, ARRB1, PCBP2, MYO5B, TTYH2, PSMD8,
SYDE1, ACTA1, FKBP7, INO80E, FBXW4, CMTM3, GIGYF2, MPRIP, CCDC124, HAVCR2, AR, TBX15, PLEC, UBE2M, LARGE1, RAB34, NOTCH2, TTLL12, FANCC, MEDAG, SRF, TIAM2, UQCRC1, MYBL2, NCOA6,
CD300C, ZNF628, SHANK2, NOS1, POLR1A, NSMCE3, ADAM19, NPPB, TRIM62, SOCS3, MRPS7, NEB, BIN1, WASF2, MAMSTR, ACTB, S100A5, TMEM203, SLC12A4, LHFPL5, PIGS, CIC, PLAGL2, NUMBL, PHF12,
DHCR7, CFAP53, RGMA, NDUFA9, GJC1, ATOH8, SLC26A10P, MRPL52, ITGA7, SENP3, XPNPEP1, RTL8A, GSK3A, UBTF, B4GALT2, DBNDD1, TMIGD2, BCOR, SNF8, TYRO3, GATAD2A, DGUOK, NRXN2, KIF5B, CLSPN,
TNS1

Low expression (798):
SUMO3, YDJC, MALAT1, PLPP6, ADCK2, DEFB126, DAZL, CYP1A2, C2orf80, SLIT2-IT1, TMEM68, TMEM184C, ZFAND2A, GET4, VCPIP1, BTLA, C1RL, G2E3, LOC100507201, TMEM185B, PCMTD2, LINC00308, HABP2, SPEF2, KHNYN,
C17orf78, TFDP3, SLC2A11, FGFBP1, FBXL4, MEIG1, INSIG1, OR2K2, VPS13B, ODR4, MRS2, MBD4, SLC22A5, MIS18BP1, IL18RAP, RSRP1, PCMTD1, CSAD, RSPO4, HCG27, RB1CC1, MAGEC2, HTR2C, OR2J2, CCT6B,
LOC100507462, ADCK1, MFSD8, LOC286437, TPT1-AS1, TRDN, RPGRIP1, MAFK, IRAG1-AS1, MLANA, PGAP2, NIPSNAP3B, ITPK1-AS1, SLC7A14, SIDT1, ZFR2, ARMH4, PFDN4, NOL4, DKFZp451B082, KRT75, DBIL5P2, LOC100652770, BBS2, OR2L1P,
RHBDD1, LOC145783, SYTL5, CTSK, PWRN1, DYNC2I1, C1orf220, EIF4A2, AGL, NEK8, PI15, KRT85, CD200, PDCD10, SERPIND1, PRDM13, AASDH, NIPAL3, KLLN, DDIT4L, PFKFB2, KIF12, TBX22, ADGRD1, MAPT-AS1,
ATP6V1H, EZHIP, COMMD7, HRH3, FBXO6, LRRC4C, LOC100506302, CASP2, SLC37A4, S100P, WNT16, NBN, FAM162B, PLEKHG4, LMLN, RNF139, DGKQ, HECW1, ELMOD2, KCNG3, CLK4, CES5A, HYLS1, PROM2, NECAB2,
ASXL3, DNAH2, SEMA4G, MPPE1, HNRNPA2B1, SLC67A1-AS, GARNL3, MFSD1, FRG1, RSPH3, NPFF, ANKRD12, DTWD2, COPS5, TSPYL6, DNAJB14, ADGRF2P, CHRNA3, KLF11, GPR171, NT5C1A, SLC5A4, ZNF280D, RPL13P5, SLC5A1,
TGS1, CREBRF, CCDC191, MSR1, CBLL2, KRT32, FGF14, DYNLT3, KRT5, TMPRSS11D, PAPLN, SETD4, ZNF7, COLGALT2, DOP1A, LYST, GLB1L2, POLR1HASP, TMEM125, SCYL3, FAM241B, LOC100506124, NKTR, PRDM10-DT, ABCC10,
PARP12, MYNN, C2orf76, BTBD6, ZNF33A, LGALS8-AS1, TMEM255B, SLC39A12, POLR2K, PRIMA1, IFT27, CDKL3, STK32C, ETFDH, CALCRL, A4GNT, HSD3B1, LOC100505920, SULT4A1, UBE2V2, RBM41, HYAL1, AHSA2P, IRAG2, NEK1,
EDEM3, CCDC178, GRAMD4, ENDOD1, IL17RA, PLAC9, TSPYL4, VPS53, SACK1H, SLC22A14, CMTR2, PNISR, MUCL1, NSD1, GUSBP5, LINC00326, UQCRB, CSPP1, PABPC1L2B, GSTK1, LOC100507487, TMEM192, FUCA1, RGS10, RNF146,
DCUN1D4, TENT2, NFE2L2, TVP23C, TRPA1, RNF32-DT, GGPS1, TRAPPC11, SLCO4C1, PIK3CA, OSGIN2, GNRH1, TGM3, ZNF519, FBXO4, ANGPT4, TESK2, PLRG1, LOC340074, CCDC163, LGALS8, DISP3, ZNF767P, CMKLR2, MORC3,
NFAT5, CARMIL1, ANKRD40CL, AMT, LOC100506882, SLC35A1, CEP192, CYP3A4, IHO1, RBM34, JADE2, MMP8, CEP350, BRWD1, ZBTB41, DYNC2LI1, RAMP2, MON2, MFSD6L, BRS3, BUB3, PRMT9, ZNF354A, GPX4, NRG4,
SLC22A16, ITPR3, OSCP1, TRBV10-2, NKAPP1, MS4A8, ITGA11, MROH2B, STXBP2, EMC2, LDB2, DALRD3, CUL5, TPSAB1, GON4L, NLRP4, SLC5A3, ZNF19, MST1, PDSS2, ARPIN, TEX19, EOMES, GAGE1, SIM1,
EPHA6, OR5AK4P, CRYM, AHI1, PLA2G2D, CD2AP, HAUS3, MCRIP2, ABCC5, RNASE6, PLA2G6, CD247, GSTA1, RAD50, SHOC1, CALCR, STAC2, ADARB2-AS1, IAH1, LOC100131564, OTUD6B, MIR31HG, LOC100507330, RGS4, FAM124B,
CDC14C, CD22, DUSP18, DLX5, PROZ, GJA10, LPAR5, NCOA7, DUSP26, KAZN, HMX2, DENND4C, AARS1, CAB39L, AIPL1, RGS5, PROKR2, LINC00494, ZNF33B, PLA2G5, ESCO1, LOC100506675, FAM91A1, KLHL24, SLC4A4,
LIN54, ARID4B, APOC1, LINC00299, N4BP2L2-IT2, GCKR, PCDHB1, ACAP2, RAB22A, ZFAND1, CCDC125, MIR29C, MS4A14, GVINP1, FAM50B, RET, SULT1C4, ZNF654, EXOC1, APOF, SLC25A18, LOC574538, RNF13, SLC9A5, TAF2,
CDC20B, CEACAM5, AP1S3, LOC145474, CABP5, LEMD3, TMEM92, HSD17B8, LDHC, KDM5B, LOC100132356, CFLAR, CPM, UFL1, ELL3, PENK, SLC29A3, LINC00427, DIPK1C, RSRC2, ESRRB, PPIG, TRIM13, MIA2, BCO2,
IL1RN, CCNL1, NMRAL1, MED23, C6orf58, LOC286149, TBK1, TGDS, PDCD6, PRPF40A, CASP14, SEMA6D, HPS1, LOC100130950, FAM199X, LALBA, FBXO8, TRPM6, GIMAP8, MIR7-3HG, KDM4C, SUGT1, NMB, TP53BP1, GAREM2,
PCDHGC5, EIF2A, MKRN1, IRAK2, SLC25A36, NEK11, SIRT5, PTGIR, SVEP1, TMEM128, KRT77, FMO5, AGRP, CCDC150, TEX13B, EHBP1L1, LINC00477, HBBP1, HUS1, UFC1, DIRAS2, INTS8, NHERF4, ZDHHC17, LOC100131347,
HPYR1, LOC100506172, EPRS1, CERT1, CUBN, TREM2, SLC24A1, PRKCZ, ZFP64, ZNF710, NUDT10, DNAJC4, CYP19A1, TMEM170A, ZNF396, CD93, GRHL3, PABPC1L, SPINK7, NAPEPLD, SMIM14, SYCP3, SEMA5B, C8orf44, CPA6,
GOLM2, LIPF, LRRC36, AK3, CDK20, TRAV9-2, SLC35B3, ZNF23, SLN, ESRRG, LOC100652972, FGD3, KCNE3, PPP1R3D, ZMYM6, AKAIN1, SDCCAG8, TUBE1, TFAP2E, ZNF564, FAM13A-AS1, TIPARP-AS1, KRTAP4-1, THOC2, IPCEF1,
DNAJC9-AS1, PPEF2, PDE8A, CFAP44, RNF19A, ACTR6, TMEM139, TTC12, PUM3, CYP21A2, P2RY12, PRORSD1P, TUT7, TRMT9B, REN, MIR4453HG, RIMS2, FBXL21P, LOC100506476, NIPSNAP2, IL22, SLC7A9, TAS2R13, MAGEB4, S1PR3,
WRN, ZNF587, GORAB, SENP6, PHF11, CDCP1, ZBTB42, GUCA1A, ZSCAN23, ENKUR, FASTKD1, OR51M1, RUFY1, STK31, CFAP97, XKRX, HERC4, DSG3, SERINC3, ZNF169, CEACAM19, TMF1, CCDC28A, ZBTB7C, GPLD1,
OAZ3, SIAE, VIRMA, GCNA, RXRG, PIEZO2, TRAV21, FKBP11, SLC35A5, TRIM48, KDM7A, SLIRP-OT1, MMP24, GREB1, ZNF554, LOC100507557, USF3, LTBP3, AQP7, RNF207, MYRF-AS1, UBE2W, TFB1M, GBA3, OR6A2,
FLJ45513, USH1G, HAPLN4, LYPLA1, PHOSPHO2, GPR84, XKR6, LOC400655, TMEM266, SLC46A2, GPATCH2, HARS2, HFE, HSD11B1, LOC100507140, TCP11, COPB2, ANKIB1, FLJ25758, TMEM53, SUN1, NAAA, ARRDC2, TTC14, ADAMTS13,
SREK1, DNAAF1, PPA2, APLNR, FAM170A, MINDY1, NSMCE2, RAB25, MMADHC, NDNF, PRR29, LOC401320, VPS41, ZSWIM5, PLCB1, CDHR1, FNIP1, TCP11L2, SIGIRR, ZHX1, OR51B2, SPON1, LOC100288123, SNORA25, ZBED6,
CABYR, B9D1, MYO15B, CD96, NCOA3, INTS6-AS1, GLS2, AADAC, DPP7, NR1D1, LAT, PPIL6, SNHG32, LOC285847, TIRAP, EIF3H, RFX3, FER1L4, LRRC73, VSIG1, IFNLR1, SF3B1, MTTP, TYW5, FAM13B,
LZTFL1, SAMD11, ASAH1, RMDN2, EBLN2, GPR34, PATE2, PITPNM2, ENTPD3, LCA5L, TOMM20, C3orf49, GCLC, SCNN1G, BRD10, OR1A1, NR1H4, LINC00310, LYRM9, SHROOM1, RASGEF1A, LRRC7, DAP3, SLC67A1, RASD2,
ZNF148, MROH1, C1QTNF9, R3HDML, MMEL1, DHRS3, NCK1, PTK2B, LINC00588, SH3GL2, ZNF195, TESMIN, ATOSA, ANKHD1, MPV17L, MTSS1, CCNO, TMEM132D, SARNP, CDX4, OR8B2, H6PD, LYNX1, ITIH3, ADAT1,
DEPP1, ADAMTSL4, DACH2, SUCNR1, TPTE2P6, PIGZ, AMY2B, CLPS, LOC648691, ZC3H7A, TRPC3, CHMP1B, SYF2, FIP1L1, TAF1D, SASH3, FNDC4, GDPD3, HOXD4, LOC100506271, CCSER2, ARFGEF1, LOC729506, ZNF700, CLCN3,
TGM7, LCK, SAXO4, ZNF140, ASNS, CDC73, GPX5, IFT80, CCNT2, PALD1, ARHGDIG, TRIM52, ANKRD23, FFAR1, TMEM225, AQP10, CLDN10, ADGRG2, MKNK2, SFT2D2, TRAV26-2, CFAP70, VCAM1, BBS9, CACNA2D2,
ADGRG4, KIT, AGA, CILP2, DYRK1A, CLBA1, C6orf120, NEURL3, MPL, KIAA0753, SLC22A9, LY6G6C, ARFIP1, ACE2, NEAT1, LYSMD2, SUCO, RESF1, CWF19L2, TMEM17, UHRF2, TMEM67, HTATIP2, PKIG, IGLV1-40,
GFM1, CBR3-AS1, TRPM7, GLS, SLC17A6, THNSL1, CRB2, TARBP1, MGMT, PPCS, SYK, ZC3H15, SPRR4, D21S2088E, MIR4500HG, GPR18, LOC100507670, GPR75, SHANK1, GNMT, LRATD2, DPH6, SPATA17
